Organism: Homo sapiens
Source: ENCODE eCLIP, as collected in the RBP Gene Set Collection v1.0 (part 2 of 2)
Content: genes whose RNA carries reproducible eCLIP peaks of the protein in the named cell line

Bound RNAs, continued:
PRMT5, AGPS, MTSS2, EIF3A, GFUS, YPEL3, USP10, STAT1, E2F1, PER2, SPTBN1, ATP9B, ATRX, AGMAT, MANF, TP53RK, MKS1, CHD1L, DHRS11, NOLC1, TBC1D22A, PLEKHG6, LENG8-AS1, PTMA, SLC1A5,
UNK, LLGL1, NELFCD, FLNB, CHTF8, ZNF620, CLIP2, SNHG29, RPUSD1, PDPK1, POLE, EIF2AK3, TAF5L, EPS15, PRSS53, EXOC2, ZFYVE16, PKMYT1, RHBDF2, SRGAP2C, RTKN, SLC30A5, RNF121, ANO6, INPP5E,
GNB3, ANAPC5, SH3BP1, MED22, DLC1, RBM4B, ERCC6, TEX35, ZNF250, PPP1CB, HHEX, MTREX, SAMD10, UBE2I, AMOTL2, CHCHD7, CCAR2, DEF6, PPP1R26, DAZAP2, CD276, SNORD32A, SCAMP3, RAB11FIP3, CHORDC1,
ZNF202, NRBP2, SLTM, NBPF1, RBM10, SMARCE1, ACSL4, ZBTB48, TOP1MT, PLEKHA1, CTPS2, PSMD9, PPP6R1, ABI1, HPS1, MAN2A1, JAG1, NUCB1, PSMD3, HNRNPU, FOXP4, WDR12, PLEKHH1, FDXR, KDM3B,
WDR81, AMDHD2, SPRED2, NFKBID, NOXA1, HIGD1A, SLC25A10, ARPC1A, VPS26B, FBXO22, RNF187, PACSIN2, JPT1, TPT1-AS1, IREB2, JMJD4, NRBP1, HPS4, SNAPC4, ATL2, NDOR1, D2HGDH, TOPORS, RPL32P3, RRP7BP,
TBC1D7, USP48, MIA-RAB4B, DHRS2, RAB4A, RNF166, MYDGF, PSMC6, GRHPR, ARAP1, ARPIN-AP3S2, SUPT16H, CASP3, MAN2A2, P3H3, TM2D1, RNU6-9, FMC1-LUC7L2, PSMC2, AP1AR, TRPV1, RIC8A, SRCAP, NR5A1, HAPSTR1,
EP400, GNPTG, SF3B4, NTPCR, MTCH1, ALG3, B4GALT4, SMAD9, MORF4L2, UPF2, MRPL1, DYNC1I2, SLC25A25, SSR3, URB1, LAMTOR1, ZW10, KHSRP, PYGB, MARCHF9, MIR6802, PIEZO1, SGTA, FANCG, NAGK,
PKM, RAB11A, NOTUM, DHX37, SNHG7, TOMM7, DICER1, MCM5, TOE1, ELOA, RPS21, RPL24, PPP6R2, NSUN5P1, SRP72, ENTPD4, CHD6, IARS1, SLF2, FAM50A, NUS1, RCE1, RELCH, CLTCL1, N4BP2,
IKBKE, SMARCC1, POLR1C, IQSEC1, CLUHP3, THOC2, PAFAH1B1, LRP3, CSTB, KSR1, KDM4A, AHDC1, HSF1, SOX9, SART1, HRAS, CHRD, MEAK7, PXN, DDX18, CUL9, SMYD5, SLC39A9, MEF2B, GRK2,
PTPN23, NOMO1, STARD10, CBX6, MSI2, EPB41L4B, USP21, ATP6V0A1, NONO, DCAF8, SLC67A2, SIVA1, KARS1, ACY1, CDC40, TLK1, AP2S1, TJP1, L3MBTL1, EPB41, NEDD9, MCM7, NBEAL1, IQGAP2, CDK19,
AKT1, MRGBP, KAT7, VSIG10L, GPRC5C, BTF3, LZTR1, NEMF, PRPF4, NDUFAF4, EEF1E1, TM4SF1, TESC, TMEM248, POLR2J, MALSU1, REX1BD, INS-IGF2, MDM2, TNPO1, ITGA2, HDAC3, BNIP3L, FAAP100, ABCD3,
PUSL1, EXOSC10, FGL1, SLC17A9, RBM27, INTS14, MYO5B, THOC1, ASAP2, NELFB, KHDRBS1, ZC3H4, TTC38, TBC1D13, ASCC3, RAN, AMBP, SACM1L, ATG4B, POLA2, HACL2, UBA1, ZNF282, TMEM230, H2AZ1,
TEX10, DUSP1, S100A1, MIRLET7A1HG, TRAP1, CASKIN2, SUZ12, PTPRG, RHOT2, RASSF4, PIK3R1, SCN9A, PPP1R14B, FKBP5, ODF2, DDX27, RBFOX2, PIGO, VPS54, PCBP2-OT1, MYRF, DYNLL2, CALM3, MAN1A2, DYNC1LI2,
TGDS, VSIG10, DERL2, RPL7L1, SLC13A5, EIF2S3, FBRS, ANKRD65, CDC37, NFRKB, KAT8, RWDD2B, HSDL1, LRCH3, UBE2A, RPL27, POLDIP3, LDHD, ARID1A, MED23, ZNF420, GTF3C2, CD164, MED15, ACOX3,
PYGL, URB2, FBXO38, RIF1, TTC19, COG2, AKIRIN1, ASB1, EPS8L2, TRMT11, TBC1D24, STRBP, RC3H1, RAI1, PSMD12, VPS13C, SUCO, MRE11, CAT, SCO1, COQ9, STK4, FBXW2, ANKRD36C, CBX8,
SNRPA1, LSS, CLASRP, VPS36, SF1, NOC2L, CCT6A3P, EPHA2, DNAJC7, ADCK5, TNFRSF21, SLC35B1, SF3B2, TBC1D23, NEK6, ERGIC3, PPP2R2D, ARPC4, CCDC134, DAGLB, ABCA11P, MIR6850, CDK4, GSK3B, UROD,
CERS4, LLGL2, BCAP31, PDCD6, DDX51, ZIM2, CRAT, FKBP4, DDX12B, TERF2, UBE4B, HLA-E, VAPA, C2orf72, BARD1, TXNL4A, LRRC75B, ACADM, RUVBL2, RANBP3, TRIM37, KLHL36, ZFTA, LONP1, MCF2L,
APPBP2, OGFOD1, PLCXD1, HMGN1, TRIM24, TRIM11, NCAPH2, TBCEL-TECTA, IGFBP1, ARHGEF7, YLPM1, LDLR, AGT, NUDCD3, QSOX2, OPA3, EPB41L4A-AS1, LRRC47, PLCG1, TRIM4, SMPD2, CKAP2, VPS35, TSKU, CENPU,
GAMT, EEIG1, ARHGAP32, CCAR1, CCDC183, SHC1, CDC25B, GSS, SORBS3, IMPA1, XRCC6, PPDPF, REC8, NET1, SCAF8, SNAP25-AS1, LIMK2, TOP3A, NELFA, GNPAT, TRIM66, ZFP36L1, ORC2, GON4L, ELOVL2,
TRAK1, FOXK1, APOC3, UNC5CL, RBSN, RNH1, UBE2G1, TBC1D22B, NT5DC2, PSMB5, MRPL52, AFF1, NUDT4, ZNF615, TOX4, JTB, DDAH2, PIK3CD, IL6ST, TTF2, ZNF548, PRH1, HERC4, SP5, SUDS3,
SMIM13, LIMK1, PITPNM2, ACOT9, GNAI2, FNTA, NECAB3, GET1, TPCN2, NMT1, CLK3, MLLT6, MBD3, RRAS2, ZHX1-C8orf76, P4HA1, ZNF384, TIMM23B-AGAP6, THAP4, SNX4, CLUH, NUBP2, SCAMP4, ACTR2, RAF1,
SNU13, OVOL2, MAPKAP1, CDC14B, NOL11, RAB18, PSMB6, DGKZ, SLC4A11, PIP4P1, PPP5C, HAUS4, EDC3, CYB561D2, BCAT1, PKD1, ZNF547, A2M, RANBP9, PIP5K1C, GRINA, NFE2, CHD2, PDIA4, OPLAH,
RPRD1B, SGSH, YDJC, KLHDC4, NCAPD2, SETD1B, TMEM256-PLSCR3, EIF3L, ZNF444, GALM, EXOSC8, RRM2, KCNAB2, USP24, SNAI3-AS1, HCFC1R1, FGFR3, UBAP2L, SMIM1, GPC3, NAPRT, PRMT3, PRKACA, DDX39B, HAUS7,
BMS1P4-AGAP5, GPS2, ECH1, SDE2, CEP295, ZNHIT6, DNAJC25, DAPK3, RNF19A, TBC1D16, ADGRG6, TIMCC, NDUFAF3, MRPL38, PTK2, REST, ASXL2, RAB6A, GSTA4, AGPAT5, CFI, RNF31, PPP2R5C, EXOC6, TRIM16,
RNF122, CDIP1, SUPT4H1, SRP68, PKD1P4, YWHAQ, CCT3, PTDSS1, IFFO1, UQCRC2, NOB1, OIP5-AS1, COG8, DNAJC2, ELAC2, HECTD1, MAP3K7, DENND4C, ZFHX2-AS1, UBN2, NAT10, PCID2, MYO7A, STARD9, CREB3L2,
SNHG26, HACD2, SORT1, MRPS27, OFD1, CSNK1D, COPS9, SRRM2, DROSHA, GALT, SNX3, MSMO1, SNHG30, RTEL1, FRY, RNU6ATAC5P, NFATC2IP, PABPC4, LSM14A, RCC2, HK2, EPS8L3, RPS28, DAB2IP, NUP85,
PREPL, SAE1, RFLNA, PYCR2, FST, PSRC1, TACC2, MAP4K4, TRAPPC8, CIDEB, TSG101, RXRA, SHANK3, TFAP4, FMR1, AP3M2, ABHD3, STYX, PUF60, WDR5, CCS, PPIA, CIT, PHF19, CAND1,
TAMM41, GSR, TGIF1, PFDN4, ATF2, WDR6, ZFAS1, SMYD2, SMPD4BP, CHP1, TRIM25, MBD1, EIF1AD, SEPTIN7P13, MALT1, CHTF18, TLK2, AFDN, RNU6-105P, PCIF1, KATNB1, CCDC9B, NPM1, SREBF2, PHRF1,
MRPS6, SETD3, RNPEPL1, MYO18A, SESTD1, BCAR3-AS1, SUGT1, DMKN, TEX22, CMC2, OTUD5, RP9, TRIO, TAF1D, WDR75, KLHDC2, CCNL2, TCP1, BTN2A1, ATP7B, CCDC142, SNHG25, ZNF432, MAMDC4, FAR2P1,
LUC7L3, CCT2, KDM2A, RPS10, SKI, TMEM131, GPS1, NDUFB2, METTL21A, STAT5B, FANCI, PNN, GCSH, AKAP8L, XPO4, BRCA1, TMEM216, SERP1, TMEM63A, RNF207, RAB8A, SMG6, RIOX2, RRP1, RNU6-45P,
RPS16, IGF2BP2, KALRN, CLEC3B, NIBAN2, DSC2, PLEKHG4, MAPKAPK3, RPL18A, PLPP5, SFSWAP, WASH8P, BAG3, SAPCD1, FAM117A, TM9SF1, STK16, NOPCHAP1, AGPAT1, PNISR, NUP155, FUCA2, TIMM23, OBSL1, HEATR5A,
CCSAP, ELP1, DLG1, HNRNPAB, USP3, ZNF483, RAB2B, ACTR8, TASOR, REPIN1, SKA2, SSBP1, POMT1, DAB2, TKT, RAB4B, KCTD15, EIF2S2, BUD31, TMEM276-ZFTRAF1, ITPR2, RANBP1, LINC00261, PHLDA3, ABHD14A-ACY1,
RCOR1, PMPCA, NOP58, RPS14, NDUFAB1, RNU6-32P, ACD, PEX13, RPL37, TCF3, SCAF4, TOR3A, ZFP36L2, TOMM6, FAM193B, CHTOP, ANO8, DIP2C, GUSB, PES1, SIK3, TSNARE1, HMOX1, DIP2A, MTAP,
MKI67, RUVBL1, MRPL37, NCR3LG1, TRIM39, RPL8, CST3, UBE2V1, UNC119B, CLTA, COL4A6, PCBP4, XYLB, CCNE1, EMD, EME2, SIN3B, INSIG2, MIIP, UTP4, TASP1, RSAD1, QTGAL, POLB, UBA52,
TFDP1, DRAM1, HNRNPDL, ETV5, PAK2, TRMT61B, MYO10, LYPLA2, CGNL1, NUP88, MTX3, NDUFAF8, CPOX, SMTN, ANXA6, ABTB3, ATAT1, NDEL1, GIT1, PABPN1, NME2, CNOT2, MCTS2, TXNDC11, MMAB,
GSTK1, TOB2, TRNT1, VPS33A, UBN1, NASP, LNPEP, NPLOC4, RPP14, ZBED6, POLR1B, SPECC1L, RNF149, VPS13A, NFAT5, PRRC1, BUB3, DIP2B, TNFRSF1A, GPN2, CTDSP2, HAUS8, NFKBIZ, PEX10, GAA,
ABCD4, SARDH, MRS2, SAP130, UTP15, EZH1, PLK3, SPCS3, ARFGAP3, HSP90AA1, AMZ2, ING5, VPS25, ZNF700, ZNF841, FNDC3B, XYLT2, PGS1, CTBP1, VWA8, RN7SL657P, MOB1A, NCOR1, WDR74, DMXL1,
ATG2B, HNRNPR, ZNF445, OSBPL10, ISYNA1, NBAS, NPDC1, GUF1, CLNS1A, WEE1, PHB1, ESF1, FAM168A, MLH3, GALNS, BRD2, TRIB3, GTF3C5, RBL1, COPS3, ABCF3, SLC37A4, MICAL1, SLMAP, TEDC2,
SOX13, PIGN, PHIP, RAB5IF, WNK2, GGCX, MRPL16, CCDC93, ABCC6P1, TUBA1B, COL4A5, NFKB2, CTSD, NSL1, TERT, UBALD1, ZNF559, ZNF703, NPM2, MAPK7, DDX56, POLR2I, CDHR3, RALGAPB, CDH2,
C2, MLF2, SNHG14, RFXANK, THADA, EXOC6B, WRAP73, MCRIP2, ZNF217, SEPTIN10, MIR4690, TSPAN17, CLASP2, NXT1, CP, GNL3L, MYBBP1A, MIR6808, DYNC2I2, NDUFV2, SCAI, COX7A2L, AZGP1, NQO1, FASTKD2,
TEAD3, RBM28, ANGEL2, RUBCN, PCSK9, TROAP, HYOU1, B4GALT5, ATP8B2, PIN1, ZBED5, DFFB, CPSF3, GRAMD4, SPTLC3, CRIP2, BICRA, CYCS, ZCCHC14, PCED1A, KATNIP, ZNF266, IGHMBP2, CTDSP1, PSMA7,
EXOSC2, HSF2, CAMSAP3, DCBLD1, ENGASE, AKR1C3, TTC21B, UBQLN1, MT2A, ZNF781, ECHDC1, SNHG16, ZDHHC20, SIN3A, POLR2D, NDUFAF5, TNRC6A, RANBP10, SLC2A1, RNF4, UBE2F-SCLY, SLC25A17, TBC1D4, ERLIN2, MARCHF3,
ACAT2, DIXDC1, ZNF264, MCAM, APOB, KYAT3, RMP64, KIAA1217, REXO1, BTBD2, RNU6-761P, RAD9A, GART, FIGN, ACTR3, UAP1, GCLC, GALE, PGPEP1, COL2A1, STARD13, AKR7A2, DNAJB11, IPO7, TEPSIN,
NEDD8-MDP1, RRP1B, SMC6, NOP2, HECTD4, AREL1, BLTP2, NF1, DPH7, SELENBP1, TBCK, ORC1, SLC5A3, MRPS25, NR1I2, DNAAF5, TF, MAVS, NAGPA, ELMOD2, RALGAPA2, MTG1, FAF1, FBXW9, SNX14,
PTP4A1, MYC, PEPD, DDR1, CSDE1, CNDP2, DPYSL2, SLC38A1, PSME2, VDAC2, PKD1P6, ELL2, SLC25A16, ST6GALNAC6, RILPL1, R3HDM1, CTDNEP1, MANBA, EGLN2, GPAM, DPH1, ECHDC2, VARS1, RPS26, GLYR1,
POFUT1, MRPL2, PLA2G12A, B4GALT7, MED24, FGFR4, MIR22, TBP, MMD, DTWD1, MDH1, PCBP2, PC, SAT2, ASF1A, SUPT7L, MTHFD1L, TSC2, ATP5MJ, CFB, CAPN15, RBM26, SLC38A11, ELOVL1, NUBPL,
TTI1, RPS19, PRMT7, BCR, HYCC2, JARID2, C1orf159, SLC35F6, RBFA, CAMK2G, SLC33A2, CENPM, ETFB, TOM1, CLK1, INCENP, SP3, SETD5, IGF1R, RELL1, RPL14, TGFB1, GHDC, ACSF3, EIF3G,
CYB5R3, MTOR, EED, MYO1C, CAPN10, REXO4, ARHGAP12, ZNF577, ABCB4, ATXN2L, DENND1A, FN1, MTERF4, CNOT6, PSMG1, ATG16L1, CSKMT, TPT1, SRPK2, SLC20A1, ZBTB7A, TELO2, MLST8, MIR4722, KLC4,
UBR4, ZNF331, ZNRF1, PTPN12, IGF2BP3, NLE1, ABCC1, HACE1, GNS, WDR77, FBRSL1, RPS7, EDF1, SLC1A4, CDK5RAP1, GPATCH2L, TEDC1, RPS24, DHFR, UCK2, VPS45, AIFM2, HNF4A, ATG101, SELENOO,
DAGLA, LEPR, STC2, RNF123, COMT, LANCL1, FUS, AKR1B1, HNRNPUL2-BSCL2, C4A, SERPINF2, GNB1L, RPS15, NOL8, TCF19, CFAP298, CAPRIN1, RPRD1A, PGP, NAPG, UBE2J1, CAPZB, GOLGA2P5, SH3D19, NOS1AP,
PSPC1, UVSSA, ST3GAL1, CBX3, BDH2, CATSPERQ, PAXBP1, ZNF207, FLAD1, SLC39A14, NFYA, XRN2, CBX4, TMEM120A, BAP1, KMT5A, MX2, RNF115, OSGIN2, SNF8, USP49, INO80, HSD3B7, LIME1, TM7SF3,
LONRF3, HMG20B, SETD2, TUBB4B, PLCB1, BFAR, CEMIP2, HSBP1L1, CPB2, DERPC, FARP1, CLIP1, MICA, ABL1, ZCCHC8, GRB10, AARSD1, TRIM26, MTFMT, ZNF526, SIDT2, CS, NFKB1, HNRNPL, SRSF10,
METTL5, MST1P2, PRPF19, NOL9, ZNF44, SPIN1, MIR3940, GOSR2, NDUFS3, STARD3NL, MERTK, TBC1D10B, MARK4, RARRES2, PNPT1, RREB1, RNF220, DPF2, THUMPD3-AS1, PHAF1, SLC12A4, TRPT1, ATP5PD, AGAP1, KLHL14,
ZBTB40, SEM1, PTOV1, MPHOSPH8, HSPA9, ZNF777, OST4, KLF6, CARM1, STIL, OAT, LINC00511, IGSF8, ZNF821, PRKAB2, TINF2, MKNK2, TAF6L, ATF4, SQLE, ANKFY1, MTHFD2L, ATRIP, ACSS1, RPE,
RTL10, CDC25C, SEC13, YTHDC2, PRDX2, OGFR, ZNF346, SLC7A11, SLC35D1, CORO2A, SGSM3, POLG, DDOST, NUDT22, UBE2D2, BAX, ANKLE2, GDF15, ITPK1, ZNF268, ZBTB46, UBLCP1, PRKAA1, CHN2, EEF1B2,
SENP2, HADHB, CTDSPL, DNAH1, SLC26A11, PRPF38B, RNU6V, YJU2B, PRMT1, ARGLU1, ARL6IP6, STAU1, RCN1, PPIH, FTL, PDRG1, ATF7, SLC35C1, TCF20, METAP1, MYPOP, WNK4, ZNF775, ARPC1B, NOP16,
PPP3CB, GRK6, MAPK1, PLEC, RPS4Y1, RPL10A, MAFK, NKRF, THOC7, FDPS, HSPA14, THSD8, EBPL, LMNB2, UBA2, PROX1, PPP1CA, ACBD3, LCMT1, LMBR1, NPC1, SCLY, SSC4D, TRIP12, GNAS,
SPICE1, CNOT10, IFRD2, PARP3, NACC2, SMIM26, FKRP, ARHGEF11, FYCO1, COPG1, RAD52, BAIAP2, SMARCD2, ZNF414, MIDN, PMF1, CAMSAP1, ZYG11B, NOC4L, CEP57, EPN1, ZNF514, RAP1B, MTMR4, MAP2K2,
NSUN5P2, SLC25A11, HTT, RUSF1, VTA1, ANKRD10, MARK3, RAB3D, QPCTL, NINJ1, CTC1, DENND5B, PTGES2, COX14, MIMS1, PLA2G4B, ZFHX3, ANP32B, L3MBTL4, SPRY1, PRKDC, OGDH, ECPAS, H3-3A, FBXW5,
SPPL2B, FNDC3A, SETX, ZNF251, DNAJA3, KYAT1, GLS, RRBP1, TM9SF3, RAD23A, LARS1, APOLD1, PCM1, UTP18, TLN1, MYLK, YPEL5, SEC61B, PLK1, NUBP1, GARS1, DDI2, ECI2, RBL2, RHOC,
IMPA2, TXNL4B, PCGF3, GPATCH4, DDX3Y, P3H1, DVL2, ARF5, RTCB, ATXN3, ORMDL3, TTL, RHOU, PHF20L1, BNIP2, ABI2, ANGEL1, CCDC12, SETDB1, CALR, VDAC3, DDB1, ZFYVE27, DYRK1A, MTX2,
PHETA1, UTRN, RAB42, KIF1B, ANKRD27, LMAN2L, AMT, CRYBG1, ENOSF1, EGR1, KPNB1, RBM39, CDCA5, RCL1, GNG4, VCP, NOM1, MPZL1, PRR5, ACLY, OSBPL3, TSFM, VSNL1, CSNK1G3, SH3RF2,
TUBE1, BOP1, RPL27A, ZNF337, CCT6A2P, GNB2, PLLP, SERPINA1, TUBGCP6, HNRNPA2B1, PET100, NBR2, RBM41, ANKRD42-DT, KCNIP2, ZFPM1, USP22, ASGR2, NECTIN2, PARP2, ANKS1A, CLDN15, RNU6-33P, CXXC1, BRAP,
MAP3K14, ZC3H3, STARD4, SNX24, AURKA, ZNF142, SSR2, ZNF335, PHF8, PAN2, PCGF1, MRPL53, TUBGCP2, FANCA, SNRPA, SFXN3, PIF1, TMEM208, SGK1, RBX1, OSMR, SLC4A2, TFE3, LRRC8A, ZFPL1,
C1QTNF3-AMACR, ERCC2, DUS2, ABCC2, FANCL, MRPL22, PKP3, NAALADL1, MIR4745, ZER1, TRIM35, HPN, DTX2P1-UPK3BP1-PMS2P11, LIN52, CCND3, DNAJC25-GNG10, RNF216, ANKRD28, DHX38, WASHC5, CCNL1, ACTG1, APEH, GCDH, PSMD1,
OSBPL2, GNA12, UGGT1, HELLS, WDR4, ITGAV, ZC3HAV1, PCNA, TIA1, SLC22A31, ASPSCR1, CARHSP1, YEATS4, HDAC7, ADAM15, NSMF, APMAP, SYMPK, FBXO2, ARHGEF28, EIF4G2, INPP5D, RHBG, LINC02413, FRS2,
ATP1A1, AFG3L2, TBC1D8, PVT1, PECR, MRPL51, ANKS3, PPA2, SNRPN, SULF2, CRELD1, GDPD5, GNL1, GABARAPL2, PMM1, AARS1, PPIL2, ZDHHC5, WASF2, UBE2E1, RIPK1, MAML1, EIF3B, RNF185, YTHDF2,
SLC25A22, GIT2, URI1, SLC2A9, EML2, USP9Y, NCOA3, PLSCR3, MIR22HG, PTPRK, DUSP6, SLC30A1, BIN3, ZNF8, HMGCS1, LAMB2, NIP7, SEC16B, HDAC10, DMAP1, PLOD1, TMEM106A, SSR1, TRA2B, IRF3,
MRPS5, ZNF800, STK39, PPM1B, AKR1A1, ACADVL, CLASP1, IPO5, HNRNPH3, FRAS1, TMEM143, PKN1, CSNK1E, CSNK1G1, AGBL5, CRAMP1, NCKAP5L, SMO, TMEM184A, EPS15L1, EXOC5, RBM6, SEMA4G, BRD9, KIZ,
ASMER1, ALDH1L1, HNRNPUL1, VWCE, ZXDC, ACTN4, CCDC40, KDELR2, COPE, AP2M1, COX5A, RBBP5, HSP90AB1, BABAM1, TTLL3, WTAP, ZC3H18, SPATS2L, MYBL2, PBXIP1, ELMO2, PALB2, PIM3, EVA1A, NINL,
CDC34, MYH9, NR1H4, ZRANB2, MYNN, HNF4A-AS1, TUBB3, UBE2W, NARF, MCFD2, RRP7A, ADI1, CLK2, SPOPL, ZYX, USP53, NUP210, ETF1, MCM3AP, SEC14L1, PACS2, AK6, TBC1D20, RNF43, RHBDD3,
SGCE, HAGH, IL4I1, ABCC10, TRAPPC2L, SVIL-AS1, CARS1, CYBA, PDZD11, CLDND1, FAM177A1, TULP4, MARCHF7, GNL3, EDC4, ATG2A, TRMT2A, RBMS1, SRRT, ZFAND6, ARVCF, MOGS, NCOA7, SHMT2, DBF4B,
PLIN2, ATF6B, NEK8, CPAP, PLAA, GUCD1, ARFGAP1, LRP8, RAC3, RNPS1, SFI1, ANKRD36, EIF2AK1, CACTIN, ACP2, DDIT4, MTARC1, CADPS2, INO80E, PARD3, ASH2L, ZNF587B, ENPP3, WNK1, TSEN2,
PATZ1, CUL4A, STK36, IVD, PSME3, KNOP1, RSF1, ATP6V0B, LAMA5, RPAP2, ZNF316, PMM2, ENTPD6, LRMDA, NSDHL, VAPB, MIR3916, GFOD3P, TXNRD2, MTHFD2, ACAD10, CEP164, HARS2, TMEM181, SH3TC1,
SUGP1, DHX33, CABLES1, WDFY2, COX7A2, TRIM65, ALYREF, METAP2, ADAM17, TNFAIP1, ZMYND8, STUB1, LPCAT3, UBE2R2, GAS5, SNRNP25, PSMA2, AIFM1, INPP4A, IRF2BP2, NPC1L1, DLST, NAA35, ISCA2, ACTR1B,
SMCHD1, RYK, FHIP2B, PSMC4, PUM1, TRIM27, USP5, NDUFB8, SLC16A1, KPNA4, GFPT1, BMP4, RBM19, GREB1, NARS2, CFDP1, RFX1, BCL2L2, SRPK1, AHCY, EMILIN2, DUS3L, SELENOW, TSPAN7, LSM14B,
AKT2, ST3GAL4, MRPS2, TAF15, NAPA, VEGFA, AK2, GTF2H1, LMTK2, SDC1, SFXN5, GSK3A, BCL3, PPP1R12A, MIDEAS, SACK1H, SPATA2L, TRUB2, HNRNPLL, TTC14, SCMH1, ABCA7, GEMIN5, RECQL4, SNHG9,
LRRC27, ZNF638, PILRB, RAB7A, TMUB1, DDX19B, BAIAP2L2, PSMA6, UBFD1, EEF1D, MARS1, RHOA, F11R, COMMD7, LINC03037, PGF, ATF7-NPFF, NEURL2, AUP1, POLR2H, MRPS15, AASDHPPT, NME1-NME2, RNU6-31P, RPL19,
RPS11, KIF5B, TTPAL, RPL31, FDFT1, BTBD19, TMEM86B, CACNA2D4, ATP5F1B, KIF22, CRLF1, STAG2, RABEP2, HACL1, SMG9, RAE1, BABAM2, CLK4, MED16, CA13, SNORD3B-1, SLC36A1, MXRA8, PACS1, IFNLR1,
PDXDC1, METTL22, NFKBIL1, PRRC2C, PSMD8, EFNA1, AGO1, TENT4A, SDC4, ARHGAP21, HMGA2, RPL3, ARHGAP35, VPS41, CDK12, SLC30A6, REEP4, HDAC6, ELMO3, SLC5A9, PSMD4, KRR1, NR1H3, ZKSCAN1, MATN3,
TMA7, AURKB, WSB2, MIR6890, ROGDI, TRPC1, COQ8A, KANK1, DENND10, ZNF79, DNAAF9, ANAPC7, TTC31, VASP, ZNF771, SLC22A23, GPATCH1, CBX2, HNRNPA3, KPNA1, MYL5, BANP, TRAPPC14, APOC1, MSH5-SAPCD1,
RALGAPA1, PFN2, PSMD11, BOD1L1, KISS1R, ANKUB1, GLE1, ATP5MK, WDFY1, MCOLN1, CHKB, ZFR, RNU6-3P, HSPE1, SDHC, FN3K, TRIM73, PHYKPL, PCNT, TSPEAR-AS1, CRACR2B, POLR2G, NOP56, SDHAP1, AJUBA,
PHF20, CAMKK2, SSR4, ZNF518A, RPS6KA3, JMJD7-PLA2G4B, MAP3K11, LRRC37B, SNHG19, L3HYPDH, SGSM2, PHYH, BCCIP, SHTN1, TMEM97, PUS1, SUN2, BLOC1S2, RPL23, PARN, SIRPA, PTPRA, FXYD6-FXYD2, RAB21, NEK3,
DARS1, ISG20L2, MAGI1, RER1, HAUS3, SLC7A5, TTC5, MTCH2, SLC44A5, ARF4, CHPF2, ZNF544, ENO2, CIAPIN1, FANCE, UBP1, A1CF, CCND1, PTPRH, FIP1L1, CSNK1A1, ARID4B, SLC25A30, MCL1, ACTN1,
AMPD2, POLN, RNU6ATAC, PPP2R1A, GABPB1, MACF1, GALK1, CNOT1, ACAD8, MCM3AP-AS1, SETD6, LBR, DIAPH1, DPAGT1, UBE2J2, F2, DST, FYRD1, NOP9, C22orf39, RPL4, MAPRE1, MIR1228, CCDC200, USP4,
ITPRID2, PSMD7, LRRC41, RHBDF1, SETD4, G2E3, ZNF496, TMEM43, COL18A1, REV3L, PI4KA, PEG3, ISL2, CXXC5, NPRL2, UBA5, MGAT4A, LTBP3, LARGE2, TYMS, CRLS1, THRB, PRPF40A, RCC1, NUP214,
ARAF, DHRSX, SERGEF, MRPL12, CDK6, BTG3, SNX13, RETSAT, MUS81, SRGAP1, NDUFV1, SMIM7, BLTP3A, TAF1C, IKBKB, BSG, TRMU, SPG21, MAU2, PRODH2, SNX25, EXT1, ZNF644, C20orf96, C11orf24,
ADD1, PRIM1, NR2C2, B4GALT2, RNU6-36P, AMFR, ITCH, LIPA, NGEF, ZFP30, IQGAP1, ABCE1, PYCR1, UBE2O, WDR73, STX6, RABGAP1, DHX16, RBM3, LRP5L, EP300, ILRUN, NHERF2, CAD, B4GALNT4,
TENT4B, BRF2, ARPP19, PNPO, NGLY1, STX5, RGS5, ATAD2B, YY1AP1, BKGD, ARHGEF12, PPIF, RNF167, AK3, HSBP1, ATRAID, ALDH5A1, TOP6BL, IDH3B, RPS13, COA1, PAICS, RWDD1, FGFRL1, RNF145,
PDCD10, CCNT2, TNFRSF10A, RAB1B, RTF2, FBXO44, PCMTD2, IWS1, PICALM, ARMH4, CAMK2N1, FBXW7, PLEKHH3, TRMT2B, VRK3, RPS4X, SQSTM1, GYG2, ANAPC2, ZZEF1, MINK1, NECAP2, MIR877, RBM33, GMDS,
TP53I3, ITPA, NKD1, SH2B1, POGZ, GOT2, WWC1, CELF1, SFPQ, AEN, SAFB2, GNL2, QRICH1, SCAMP1-AS1, WDR1, MST1, BLCAP, SLC38A2, CLTC, RNF5, CTTN, LTV1, PCYT2, DKC1, THUMPD2,
TBK1, C1QTNF3, ASL, TAF8, MCM2, ABHD17B, MECR, CREB3, ABT1, SLC3A2, ATP5MF-PTCD1, HERPUD1, FBXL12, ZNF707, BCL9, MED1, SLC7A6, ATP5IF1, ZFX, CC2D1B, PLD5P1, BLTP3B, PSME4, TFPI, ARMC8,
SPTY2D1, SAR1A, SAP30BP, VCPKMT, SLC39A5, FAM168B, NUCLEOLIN, PI4K2B, AACS, TACC1, NDUFB4, LRRC40, ATP5MF, CIZ1, COQ10A, ETNK1, SAR1B, TECR, MDH2, WASF1, GIGYF2, NR0B2, NT5C2, AKAP8, DHX8,
CLCN6, KDM2B, EIF1AX, CHCHD1, SPECC1L-ADORA2A, USP8, MGME1, SLC35B2, PDIA5, NCOA4, MIR6789, ZNF212, MIR6803, FBXL21P, MARCHF6, PTPRM, USP54, CLPX, CEP131, CDC42, GFI1, INTS6, SZT2, TGFBRAP1, PMFBP1,
AZI2, COQ5, IK, NUMA1, TMEM98, CLASP1-AS1, LINC00106, TNS2, CTNND1, IMPDH1, NFIC, RNASEK-C17orf49, R3HCC1, CYFIP2, TRMT112, CYFIP1, HERC2P9, WIPF2, SLC35B4, SGF29, RBM48, SYNE3, C2CD3, SRSF6, IFRD1,
PDE3B, DPP9, CDR2, CEACAM1, ROBO1, DLGAP4, PEG10, HDAC1, DCAF7, EIF4A1, DCAF4, NEDD8, EIPR1, UBE2K, CHMP1A, DNM2, ATP5F1D, VPS16, TRAF2, GCKR, DHRS3, MRPL4, EXOSC4, ZNF226, SBF1,
UBE2M, MAPK12, RPL34, CCDC25, TSTD2, SEMA3G, POU2F1, EVPL, PTPRS, C1QBP, REXO2, NSD2, PITRM1, COPA, ANO9, PDIA3, ATMIN, BSCL2, DDX17, SOX5, ZNF655, FARSB, STAT2, TWF1, PNRC2,
F7, PRMT2, TMEM177, CSNK2A2, DNAJC10, SLC5A6, BAIAP2L1, E2F4, CD99P1, SYVN1, GAK, ADH5, LZTS2, SLC30A9, ACP1, IGF2BP1, CERK, RNF103, MYO1E, CKAP5, NT5C3B, MIR3064, MOB4, BRPF3, PXDC1,
RPN1, SRC, ANXA9, RSL24D1, LDOC1, PSMA3, RNF34, RFC1, EML3, UBE4A, RPL37A, NPEPL1, RBMXL1, MPRIP, PSMC3, AKR1C1, OGDHL, NFATC2, SKIC3, C8orf33, FADS1, TADA2A, AKAP17A, AIFM3, KIAA0319L,
RNF215, RAB3GAP1, TONSL, SLC25A3, SCGN, ID1, TPRG1L, PRCC, GUK1, PRDM2, NQO2, PSMD2, FAF2, SRSF1, AP5Z1, POLDIP2, MBNL3, MRPL27, GUSBP11, MPND, JAK3, RPS18, RUNX1, RNU6-7, BACC1,
WDR18, ANKRD17, TM2D3, GTPBP1, ZNF3, PRDM15, GTF2A2, CDT1, MANEAL, PIEZO2, SMARCC2, MDP1, ATP5MG, NCLN, ZNF586, ITGB1, PGK1, TBX2, PDCD5, RPL13A, DPP8, GHRLOS, PCSK6, ATP6V1G2-DDX39B, ANKRD13D,
MMS19, EIF4A2, DDX5, GTF3C1, STK40, RNF170, DNAJC22, IFT172, RPRD2, TOMM40L, SLC12A6, DNAJB1, NFIX, TMEM165, NAA60, KAZN, PDCD6-AHRR, SLCO4A1, TMBIM6, PANK4, FERMT1, QRICH2, COA4, GTPBP2, SASH1,
STRN3, BMS1P4, DDA1, RNU6-39P, TNKS2, DCTN2, GATC, MAPKAPK2, VPS4A, MNMIP1, STK10, NR4A1, EVL, DNMBP, RNU6-12P, SACK1G, PRMT2IP, ATIC, SLC12A9, MLEC, TM7SF2, SESN2, ZNF274, PEX16, WIZ,
MTO1, DANCR, HES4, TIMM13, NVL, NANP, HDAC4, TRIM28, RGN, PPP4R3A, SNORA61, ZNF133, STAG3L5P-PVRIG2P-PILRB, TOMM34, ZNF146, RPL29, PRPF6, RFWD3, ACOX1, RPS6, ANKRD9, HOOK1, NUP98, SRBD1, LRPPRC,
RMDN1, STX16, ZNF513, PLXNB3, ABCG5, PABPC1, CTIF, PRRC2B, SEC31A, CDK1, ZNF592, ATP6V1G1, KRT18, PHF5A, SMARCA4, ATAD3A, TCTN3, CENPK, PPP6R3, NCOR2, NME4, DGKQ, NAA40, SLC2A8, MCM3,
ANPEP, KCTD9, ISOC2, ZNRF2, TOM1L1, TRIM41, EFTUD2, ACAT1, PIGG, PRR5-ARHGAP8, ATXN7L2, ITPR3, TXNIP, GPR135, NRSN2, USE1, PRKCD, TTC7A, TAS2R14, HROB, TTLL12, WDR90, CCT4, NAPB, CRIM1,
TMEM45B, BAG2, ILKAP, STK3, SLC66A1, SH3BP4, SNX21, MTNAP1, SDAD1, GMPS, SLC11A2, TMEM62, TJP2, CLPTM1L, EPHB4, SEC22B, TOP3B, ELP5, FAM135A, SKIC2, CPNE3, KCTD13, WDR48, PLXNA1, TNRC18,
DPP3, DUSP16, INSR, ACTR5, AHSA1, METTL1, GLG1, TMEM14C, LCAT, SLC25A5, PRPF3, BCL6, MOK, MIR6778, POR, HMBOX1, VCF1, CARD9, RPS2, ENY2, TPX2, RPS15A, FKBP2, ERBB2, GOT1,
SNHG5, ANKRD12, NT5C, PHB2, RBBP7, COLGALT1, RSPRY1, MLX, NACC1, PTPN11, RPL12, AGFG1, UBXN1, ZNF772, ZNF664, VGLL4, RPL22, BCL7A, EXOSC7, SPRY4, HSPA8, DVL3, SH3GL1, GRB7, SARS1,
PHLDB1, SNHG1, RANBP3-DT, KCTD20, SEC63, SRSF9, TNKS, CHASERR, ANAPC4, DNMT3A, CTSH, RNF19B, TAF9, SLC67A1, ARPC5L, HIRA, SLC6A11, TAOK2, RPS27A, BBS1, NDUFAF7, TARDBP, TMEM59L, NOSIP, HIF1A,
PKD2, ARHGDIA, ISOC1, IGF2R, LITAF, STT3A, WASHC4, RAVER1, SH3BP5L, RANBP2, TUBGCP5, TCF25, TMEM138, NAA16, METTL26, PDF, BOLA3-DT, ST7, KNTC1, MYL6B, CCDC85C, USP34, RBM14-RBM4, TEAD1, NUDT16,
PKD1P6-NPIPP1, SPECC1P2, COL9A3, ATE1, PHLDA1, MRPS26, RPL18, NUDC, TYRO3, ADRM1, WDR43, AGK, N4BP2L2, PTBP3, ARFIP2, POFUT2, ARID4A, TP53BP1, SANBR, VOPP1, GPATCH8, AAR2, CD2BP2, RNASET2, DECR2,
HERC2, TCOF1, NAA15, CMTR1, URGCP, DEF8, IER3, RFFL, CYP4F12, SOS1, EXTL2, FAM3B, CHKB-CPT1B, TOMM20, SEPHS1, LAS1L, IL17RB, SPIRE1, CLIC4, TNFRSF10D, ACSF2, GBA2, AFF4, AIMP1, DENND4B,
CNPPD1, INO80B, ACADSB, RBM8A, SNORD60, STK11, MTSS1, PFDN5, C2orf69, ZNF37A, LEPROT, SERPINA3, GCNT2, BUD23, DDX31, AP5M1, INPP5A, DDX21, BIRC2, CAMK1, HTD2, TRAPPC12, NCAPG2, VPS33B, OGFOD2,
KRT8, KIAA1671, CTNNB1, RARS1, TTC17, CARD19, NCDN, MLLT1, INTS1, RPAP1, PDE8A, CYREN, AP1M1, EHMT2, CALU, RPS6KB1, EIF3F, ARSA, DIABLO, MTUS1, NADK, TMEM127, HCFC1, TNRC6C, COPS7A,
WFS1, RAPGEF5, METTL15, ZNF7, CNTNAP1, ALKBH5

RNA-binding protein and cell line: PRPF8 HepG2
